PRDM8 human tf ARCHS4 coexpression
Homo sapiens, Enrichr library ARCHS4 TFs Coexp

Set type: genes whose expression correlates most with the named gene across public RNA-seq samples
Resource: http://amp.pharm.mssm.edu/archs4

Genes (299):
CLIP2, CRTC1, PSD, UNC5A, GPRIN1, ZMIZ1, ZBTB18, SNX18P8, TGFB1, NFIX, CTNND2, CADM3, KCNQ2, PIM3, CLSTN3, SCAF1, RAI1, PI4KA, ANTXR2, SBF1, SNPH, MAN2B2, ENC1, SPOCK2, MYO18A,
SBNO2, LRCH4, PKN1, TNPO2, MAP4K4, KIF5A, SYNGAP1, DLGAP1, ARHGEF2, CIC, GABBR1, IQSEC3, CSRNP1, HPCAL4, MDGA1, MRTFA, AKT1, NPTXR, RHBDL3, SRRM2, NFASC, ZSWIM8, SLC6A7, ADGRB2, FAM168A,
SH3BP5L, MCL1, USF2, SMIM43, FOSL2, JMJD7-PLA2G4B, TLE5, MAPK8IP3, PHC2, PRRT2, ARHGDIA, NRGN, KCNH3, GNB1, CHD5, MBOAT7, CDH23, MAP1A, IL4R, ACIN1, PIP4K2B, MAP7D1, MICAL1, EML3, DIRAS1,
KDM6B, SYT1, AKAP17A, LDB1, ANAPC2, MAP3K10, GNAI2, SYNGR1, GDI1, LCP2, PPP2R2C, SYN2, SLC6A17, RAB35, SNRNP70, RIPOR1, SIN3B, SMAP2, CAMKK2, SYN1, BSN, GNA15, PRKAR1B, PFKFB3, GRK2,
RUSC2, HIVEP2, KIAA1549L, PHF24, PPP1R9B, SIK3, SEPTIN5, ATP2B2, STX11, IQSEC2, SNAP91, CACNG5, RASGRP2, PRDM2, HPCA, CHD3, SUN2, SLC17A7, CLASRP, MTCL2, DLG4, TSC22D4, ACAP3, GTPBP6, APBA2,
MLLT6, KIF21B, MAPKAPK2, CAMK2A, DCTN1, CELF3, RELT, KCNAB2, GRIN1, RNF19B, FAIM2, MEF2D, KBTBD11, GIT1, ABR, CALM3, FAM163B, EHD1, PPP1R18, CORO2B, FAM27E3, PHYHIP, CIZ1, CLCN7, CELF2,
ZC3H7B, CAMTA2, ADAM11, CDK5R1, GAK, NYAP1, KIAA0513, GPSM1, LENG8, RALGDS, CTIF, DENND5A, DGKZ, FOXN4, PITPNM1, TTBK1, FAM53B, KIF1A, STX1A, ARHGAP33, CDH24, SGSM2, PHF2, OPCML, TNIP1,
RNF220, AK5, SLC12A5, SIRPA, NCDN, RERE, PPP6R1, ZNF865, MAPK11, MECP2, ARHGAP4, DENND4B, DNM1, KLF13, HGS, RAPGEF1, ADD1, TRAPPC10, MPPED1, TP73, UNC13D, TMEM94, MPRIP, MSN, CYTH1,
DOT1L, PRRC2B, CALCOCO1, PARVG, GAB2, NLRP1, MACROH2A1, FAM193B, KCNJ4, NCS1, TSPOAP1, SNCB, TRAF1, FAM27E2, KCNJ9, FZR1, CLIP3, ARHGEF1, ATP1A3, OSBPL5, NTNG2, KMT2D, FMNL1, YLPM1, CREBBP,
GFI1, GNAO1, CSMD2, ATN1, NEURL4, HDAC10, TPPP, PACS2, SLC75A1, MYO9B, MAST2, PKD1, FBRS, EPHB6, AP5B1, MARF1, DISP3, PTGS2, MINK1, GAS7, TMEM259, SF1, SEPTIN3, EPB41L3, ZC3H12A,
WDTC1, PNPLA6, ZDHHC22, ATXN7L3, KIFC2, PPP3R1, NRXN2, SOCS3, DNAJC5, BCL3, DKK3, IQSEC1, TUBGCP6, LRRC37A4P, ZMIZ2, TNK2, CNTNAP1, CHST11, PPP1R12C, HLX, MAN2A2, WBP2, PACS1, BRSK1, SKI,
SPTBN4, CROCC, ARHGEF11, CLSTN1, MADD, FAM131B, ZYX, FBXO41, PLEKHM2, B3GAT1, BTBD2, REXO1, PDZD4, GMIP, SUPT6H, CELSR3, THRA, PACSIN1, PTK2B, CICP14, PIP5K1C, VAMP2, AGAP2, SPTAN1
